Organism: Mus musculus
Source: Mouse Genome Informatics, Mammalian Phenotype annotations of single-gene genotypes

Genes whose perturbation gives this phenotype (8):
- Creb3 (cAMP responsive element binding protein 3): Creb3<Gt1Mbac>/Creb3<+> PMID:35637262
- Ptpn11 (protein tyrosine phosphatase, non-receptor type 11): Ptpn11<tm1.1Ics>/Ptpn11<+> PMID:25288766
- Serpine1 (serine (or cysteine) peptidase inhibitor, clade E, member 1): Serpine1<tm1Mlg>/Serpine1<tm1Mlg> PMID:14747283
- Cdkal1 (CDK5 regulatory subunit associated protein 1-like 1): Cdkal1<Gt(6062)Tgen>/Cdkal1<Gt(6062)Tgen> PMID:23173044
- Itprid2 (ITPR interacting domain containing 2): Itprid2<tm1Sawa>/Itprid2<tm1Sawa> PMID:19156225
- Ucp3 (uncoupling protein 3 (mitochondrial, proton carrier)): Ucp3<tm1Brnd>/Ucp3<tm1Brnd> PMID:16455084
- Ins2 (insulin II): Ins2<Akita>/? PMID:17911348
- Plin5 (perilipin 5): Plin5<tm1e(KOMP)Wtsi>/Plin5<tm1e(KOMP)Wtsi> PMID:25161888

Phenotype: decreased skeletal muscle triglyceride level
less than the normal concentration of naturally occurring esters of three fatty acids and glycerol in skeletal muscle tissue
Identifier: MP:0031414
Synonyms: reduced skeletal muscle triglyceride level
Parent terms: is a decreased triglyceride level; is a abnormal skeletal muscle triglyceride level
